Structure: adult CCAP neuron
Species: Drosophila melanogaster
Database: Alliance of Genome Resources curated wild-type expression
Description: Adult neuron that expresses CCAP (Crustacean cardioactive peptide) (FBgn0039007).
Identifier: FBbt:00111316
Parent terms: is a adult neurosecretory neuron; is a CCAP neuron; is a adult peptidergic neuron

Genes expressed here (1):
- CCAP (Crustacean cardioactive peptide): (pharate adult stage P15, in situ reporter) PMID:29427506; (adult stage, in situ reporter) PMID:31939737; 1 more
